Relations of Homo sapiens AVP in curated interaction databases, through Pathway Commons

AVP interacts with ARSB (IntAct/BioGRID) [PMID 28514442, 33961781]; ATE1 (IntAct/BioGRID) [PMID 28514442, 33961781]; AVPR1A (HPRD) [PMID 8106369]; AVPR1B (HPRD) [PMID 7929452]; AVPR2 (BioGRID/HPRD) [PMID 10644689, 11857925]; B4GALT5 (IntAct/BioGRID) [PMID 28514442]; B4GALT6 (IntAct/BioGRID) [PMID 28514442, 33961781]; BDH2 (IntAct/BioGRID) [PMID 28514442]; CDKN2C (IntAct/BioGRID) [PMID 28514442, 33961781]; CHST3 (IntAct/BioGRID) [PMID 28514442, 33961781]; CRYAB (BioGRID) [PMID 16274233, 17075130]; CUL2 (IntAct/BioGRID) [PMID 28514442, 33961781]; DLX2 (IntAct/BioGRID) [PMID 24722188]; ELAVL1 (BioGRID) [PMID 19322201]; FNTB (IntAct/BioGRID) [PMID 28514442, 33961781]; GALNT18 (IntAct/BioGRID) [PMID 28514442, 33961781]; GEMIN6 (IntAct/BioGRID) [PMID 28514442]; HTRA1 (IntAct/BioGRID) [PMID 28514442, 33961781]; KMT2A (BioGRID) [PMID 14607844]; MICA (IntAct/BioGRID) [PMID 28514442]; NAGLU (IntAct/BioGRID) [PMID 28514442]; NDUFAF5 (IntAct/BioGRID) [PMID 28514442, 33961781]; NIF3L1 (IntAct/BioGRID) [PMID 28514442, 33961781]; OXTR (HPRD) [PMID 7921229]; PRKAB2 (IntAct/BioGRID) [PMID 32296183].
AVP interacts with ST3GAL4 (IntAct/BioGRID) [PMID 28514442, 33961781]; TXNDC17 (BioGRID/HPRD) [PMID 14607844]; VHL (IntAct/BioGRID) [PMID 28514442, 33961781].